GO term: animal organ morphogenesis
Species: Xenopus tropicalis
Database: Gene Ontology annotations
Description: Morphogenesis of an animal organ. An organ is defined as a tissue or set of tissues that work together to perform a specific function or functions. Morphogenesis is the process in which anatomical structures are generated and organized. Organs are commonly observed as visibly distinct structures, but may also exist as loosely associated clusters of cells that work together to perform a specific function or functions.
Identifier: GO:0009887
Parent terms: is a anatomical structure morphogenesis; part of animal organ development
Child terms with annotated genes: heart morphogenesis (33); odontogenesis (8); embryonic organ morphogenesis (46); muscle organ morphogenesis (5); skeletal system morphogenesis (36); brain morphogenesis (1); bone morphogenesis (5); lung morphogenesis (1); kidney morphogenesis (6); pancreas morphogenesis (1); mesenchyme morphogenesis (4); sensory organ morphogenesis (39)
Aspect: biological process
Evidence codes: IBA biological aspect of ancestor; IEA electronic annotation

Genes annotated directly (1):
- lama5 (laminin subunit alpha 5): acts upstream of or within, IEA | involved in, IBA

Genes annotated directly: acts upstream of or within, IEA (10):
fat3, fbn3, myo7a, fbn2, pitx2, col9a1, bmp4, fbn1, tcap, pak1

Genes annotated directly: involved in, IBA (23):
foxf1, ntng2, pbx2, lamb1, lamb4, lama3, ntn4, LOC100494394, lamb3, asxl2, XB5969698, lamc2, asxl3, asxl1, nyap2, meis2, pbx3, meis1, ntn1, ntng1, lama1, foxf2, qars1

Further genes annotated to more specific terms (127):
xirp1, sparc, tbxt, hoxa11, wt1, celsr2, speg, bmp2, prox1, rdh13, thrb, prom1, sox5, kif26b, mesp2, bmpr1b, wnt11, chd7, id2, ush1c, col3a1, irx1, actc1, myo6, mybpc3,
hoxd11, rs1, col11a1, setdb2, LOC100494742, acta1, jag1, fuz, notch3, amelx, ifitm5, tsku, obscn, col11a2, LOC101731483, LOC108648942, sox11, phactr4, agtpbp1, rflna, sox4, reep6, sox9, hoxc3, tcf21,
hey1, ctdspl2, trim36, ift122, tbx5, otor, MGC75582, mmp20, hoxa4, nrg1, nipbl, sox6, hoxa9, ppp2r3a, hoxc11, tbxt.2, cemip2, ttc39c, ccdc40, hoxd4, crx, poc5, ttn, mespb, fat4,
foxn4, LOC105948415, col5a1, dll1, ctnnd1, mespa, dzank1, hoxa3, ventx2, hoxb3, not, hoxc5, sall1, rflnb, ankrd11, hoxb9, fam20a.2, nol9, fam20c, mfap5, ccm2l, sox12, ambn, eda, ctnna2,
dchs2, tmie, pdgfra, fam20a, sobp, dchs1, otop1, otop1.2, nkd1, acta2, rpgrip1, tdrd7, rac1, rpgrip1l, col1a1, notch4, hoxb4, col5a3, mylk2, hoxd3, whrn, mfap2, olfm1, pdzd7, hoxd9,
shroom2, hmcn1
